Organism: Homo sapiens
Source: BloodGen3 blood transcription modules
Method: co-expression across 16 blood transcriptome conditions

Genes (21):
RAB28, RNF38, PDE7A, LOC651149, OGG1, ARL5A, RPL6, DUT, OXLD1, NFX1, ARID4B, USP1, GPHRB, LOC653631, B3GNT2, TAF1L, GINM1, RB1, SBDSP1, IP6K2, PTPN22

Module: M15.77
Module aggregate: A25
